# pellicle

Organism: Homo sapiens
Source: Harmonizome dataset COMPARTMENTS Text-mining Protein Localization Evidence Scores
Set type: cellular component
Association: protein-cellular component associations from automated text-mining of biomedical literature
Measurement: association by text-mining

The structure enclosing an apicomplexan parasite cell; consists of the cell membrane with its associated infrastructure of microtubules, microfilaments and other organelles. (Gene Ontology, GO_0020039)

Genes (92):
STATH, HTN1, CST4, AMY1A, AMY1C, AMY1B, OPRPN, DMBT1, MORN1, PRPF3, MUC5B, LYZ, MUC7, CST1, CNOT8, ALB, LPO, CST2, LTF, SMARCA2, CA6, SMARCA4, MLC1, CD79A, POTEI,
ACT, POTEF, PRPS1L1, ACTG2, LHFPL5, ACTA2, BAG5, OPRD1, ERG, POLE, GPI, HTN3, PTPN13, LGALS7, CSN1S1, TGM3, CSN3, MGP, GIN1, PRPS1, MTF1, S100A9, MYOC, OPN3, MRPL49,
AZGP1, PIP, DLL1, GALE, CCL15, SLC6A19, FN1, PIR, RAB11B, KLK8, CA10, PGLS, CNGB1, DPEP1, PHF20, RAB43, GPT, GZMK, FTL, MRPL58, FTH1, DNAH8, CALM2, CALM3, CALM1,
SFTPB, FOLR2, LOXL1, IMPA1, SGPL1, LIM2, CTNNBIP1, MNT, SYP, PRIMA1, FOLR1, RCAN1, CEP290, ACP3, USP9X, GP1BA, UGP2
